Curated Gene Ontology annotations of one organism
Evidence codes: IDA direct assay; ISS sequence or structural similarity

skeletal muscle satellite cell migration (biological process, GO:1902766)
- A0A023FX47 (Putative ras protein family member ac): involved in, ISS

wound healing, spreading of cells (biological process, GO:0044319)
- A0A023FX47: involved in, ISS

C-C chemokine binding (molecular function, GO:0019957)
- A0A023FT45 (Evasin P985): enables, IDA PMID:28655871

Organism: Amblyomma parvum
